GO term: establishment of apical/basal cell polarity
Species: Macaca mulatta
Database: Gene Ontology annotations
Description: The specification and formation of the polarity of a cell along its apical/basal axis.
Identifier: GO:0035089
Parent terms: is a establishment or maintenance of apical/basal cell polarity; is a establishment of monopolar cell polarity
Child terms with annotated genes: establishment of epithelial cell apical/basal polarity (9)
Aspect: biological process
Evidence codes: IEA electronic annotation

Genes annotated directly (2):
- FSCN1 (fascin actin-bundling protein 1): involved in, IEA
- A0A1D5QGH4: involved in, IEA

Further genes annotated to more specific terms (9):
CAMSAP3, CDC42, MSN, MYO9A, NHERF1, OPHN1, RHOA, SH3BP1, SYNE4
